ARFGAP1
Homo sapiens, miEAA, NPInter precursor

microRNAs (4):
hsa-mir-107 hsa-mir-122 hsa-mir-29c hsa-mir-30c-1
